POEMS Syndrome
Homo sapiens, DisGeNET, all sources

UMLS: C0085404
Class: Disease or Syndrome

Score 0.1 to 0.3 (1):
- VEGFA (vascular endothelial growth factor A)

Score below 0.1, mostly text-mined (25):
- MYOM2 (myomesin 2)
- IL1B (interleukin 1 beta)
- IL6 (interleukin 6)
- IGLV1-44 (immunoglobulin lambda variable 1-44)
- IGLL5 (immunoglobulin lambda like polypeptide 5)
- ARR3 (arrestin 3)
- TNFRSF17 (TNF receptor superfamily member 17)
- CASR (calcium sensing receptor)
- CSF3 (colony stimulating factor 3)
- CXADR (CXADR cell adhesion molecule)
- CYP19A1 (cytochrome P450 family 19 subfamily A member 1)
- FGF2 (fibroblast growth factor 2)
- HGF (hepatocyte growth factor)
- HLA-A (major histocompatibility complex, class I, A)
- IGLL1 (immunoglobulin lambda like polypeptide 1)
- IGLV@ (immunoglobulin lambda variable cluster)
- IL1A (interleukin 1 alpha)
- PRKAR1A (protein kinase cAMP-dependent type I regulatory subunit alpha)
- SDC1 (syndecan 1)
- SPG7 (SPG7 matrix AAA peptidase subunit, paraplegin)
- NR1I3 (nuclear receptor subfamily 1 group I member 3)
- TRIM13 (tripartite motif containing 13)
- IGLV1-40 (immunoglobulin lambda variable 1-40)
- BMS1P20 (BMS1 pseudogene 20)
- CXADRP1 (CXADR pseudogene 1)
